Organism: Mus musculus (genes given as human orthologs)
Source: Harmonizome dataset Allen Brain Atlas Adult Mouse Brain Tissue Gene Expression Profiles
Set type: tissue
Association: gene-tissue associations by differential expression of gene across tissues
Measurement: gene expression by in situ hybridization

High expression (1418):
VPS50 USP30 PAFAH1B1 ATXN2 DDX46 UPF3A HMGCR CHMP4C C11orf68 TSGA10IP CCDC18 APBB1 SNORC TBC1D22B MRPL53 TENT4A TRIM47 RAPGEF1 ABCA3 RDM1 CYP4F8 BRF2 BIRC6 FSCN1 IL40
MRPS34 INPP5D ZFAND1 PROCR TEP1 RAB17 ARL6IP5 DPP3 PCID2 DHH DACT2 RANBP3 RAD54L2 USP51 IFFO2 ZGPAT USP7 OPN1SW TADA1 MRPS17 CACNG2 PEX13 RBM5 BMF CABIN1
DNASE1L2 ABRACL FOXG1 EIF4EBP1 SLC16A13 SYT1 ARFGAP2 PLXNA2 TNFRSF18 RNF113A CSNK2A1 POLDIP2 ORMDL2 PCDHB4 APP DHX38 RGMB SETD2 DHRS7C SMG7 DYRK1A TMEM11 PCSK7 RBM7 NOC4L
EFNA5 SARS1 CHRM3 POP1 RPAP3 PAM SLC26A9 SEPHS2 TLR1 B4GALT6 WHR1 QTMAN MAN1A2 CYB5D1 KRT77 SYT7 MRI1 LMTK2 OLFM1 PGBDF HEXB TGM4 SRGAP3 CDH19 RRM2B
STAC2 XAB2 TTYH1 ABHD14A SYPL2 BBLN GNRHR SEMA3G FPGT APBA2 CDK19 F2RL1 OBP2B ATG9A CYRIB DMTN GGNBP2 TOR1AIP2 YTHDF1 ADAT1 TUSC1 TMEM222 DCTN6 DMRT2 TRIM2
PPP1R37 PRICKLE1 TCF20 SAFB UNC45A ZNF180 PSMB3 ARHGAP30 NCDN MYL2 GAPVD1 RANBP9 UBE2B SPAG5 CAMTA2 SMTNL1 PLEKHA4 METTL6 IGFBP6 TIMM29 STK38 FGF9 RAD51C BNIP5 PANK1
ARIH2 CDCA8 FMC1 SBNO1 SUPV3L1 LRRC57 NCAPG UBE2G1 ANK3 KATNAL1 NCAPH EXOC1 TTC13 CAPRIN2 POLR2G ARF3 CBR3 VCP CTU1 P3H2 FOXO3 TMEM42 CDCA3 TG ARPP19
MTX1 STAP1 ARNT2 SEC11A CCIN TMPRSS11E LOC101928761 DIAPH3 KIF22 COMMD3 MELK PSMG3 LRRC41 DENND4A EGLN1 FOXC1 PAK5 MRPL40 SKAP2 OLFM2 ZDHHC8 PHAX CKAP5 RBCK1 NME7
FBXL7 FST MRTFA VPS26C AMMECR1L XIAP ASIC4 PADI4 UTP25 EVC NLN SLC27A5 UBE4B ZBTB45 CNOT7 FZD1 PAK6 TAOK1 ACSM3 URI1 AK1 RAB7A MLIP NR4A1 ATP2A2
GNL2 RTL6 RBP2 PRKCB CXCL17 ACTR2 KLC1 USP4 RASSF3 TTC23 TMEM167B ACER3 GADD45A JDP2 CHKA PAPOLG SPATS2L TBC1D16 MYLK3 MDGA1 ACVR1C MBOAT2 SEC13 TLNRD1 C5orf34
MCM3AP TRUB2 NUDT16L1 DTX4 POLI ZNF22 TMEM132D DNAJB5 OOSP2 ZNF664 MPZ APBB3 PIR COA8 BCLAF1 CAPN5 TSPAN14 HPGDS CA8 CEBPE HGF PCDHA6 ZNF646 UBTF DPP8
ZNF91 DYNC1H1 CDK15 METTL25B NDRG3 FZD3 JSRP1 STAT4 PCSK2 GPAM UNC50 PREX1 HNRNPU ICA1 KDM4B ADGRB3 FBXW11 SV2B HAUS3 SMG9 CCDC92 GABRA1 IL17RA EXTL1 OVOS2P
ERCC6L2 C2CD4A PRPS1L1 ZNF507 RNF103 MET STARD8 TBC1D31 ATF7IP2 CLPS IGFN1 DYM TMEM263 TTBK1 THUMPD2 VPS37A RAPH1 CUL9 BMPR2 TBL1XR1 PSMB10 PGAP6 ZNF281 ENC1 HPS6
PDE6D NCKAP1L AGAP2 ZNF23 FBXO11 EPOR SPRYD7 DDHD1 MIDN WDR83 SHB TPD52L2 HOXA6 CDC27 NCOA1 CDK10 CAMSAP2 FNBP4 MAP7D3 LIPG SRSF6 IGFBPL1 NCBP1 ZNF471 WASHC5
EIF2B1 CREBBP BRF1 OSGEP SMARCC1 IFT70B HIRA USP36 UQCC2 CFAP36 TPRG1L ARHGEF25 PACSIN1 TIMMDC1 SRPK2 NDUFA8 FGF8 CCNT1 COPG1 FBXL14 RRAGD DLG1 PDXP RSPH4A POLR3G
ELOA FAM228A GATAD2A INSR RPL27 DLX4 HSPA2 BIN1 ADAM15 BMP1 UBA3 MTG2 ARL16 ALX1 SEC61A1 ARID3B ADORA2B ARID4A ABCB7 EEF2KMT DUSP18 MAD2L2 RAB6A NAXE ARHGAP45
LIPN TGFBR3 ACAP1 RNF146 NOP2 ACYP1 CDK17 TCEAL9 SPPL2C KCNH3 RUNDC1 GGA1 PGS1 HTT ZNF282 DYNC2I1 MYH3 ATL2 PXDN SEPTIN6 ZNF148 SPATA2L GOPC LRRC30 CELF3
CCDC9 CDK11A RNF167 GOLGA7B COG4 GLT8D2 LYRM1 HOXC12 MPRIP SPP2 EXOSC10 UBAP1 DDX18 KRT35 PPAT CRY2 DPH1 U2AF2 PCDHA12 PER1 KCNS2 ZNF416 ICAM2 SINHCAF MS4A7
SFXN3 MRPL58 WDR48 RNF114 CASC3 ENPP2 GPR146 DLX3 VIP TECPR2 KLHL41 CDC42SE2 PARP6 GADD45B LCLAT1 EIF2AK2 MAPK4 RPP25 POMGNT1 TPI1 SPRY2 GMPPA STK25 OSTM1 ATP8B2
POLR2H ANKRD12 TOMM22 GIT1 IL13 PLPP2 POLB PPFIA2 DCTN3 TBC1D10A CDK5R1 NRN1L CES4A ANGEL1 NMI MGAT2 DPF1 PDE7A IRF2BPL SAMD8 GORAB RAB1A TAPT1 PTPN20 SH2B2
LINGO2 OCIAD2 AP1S3 HACD2 MRPL38 PADI3 TWNK NOL4 EXT2 FXYD7 DMXL2 ZNF771 WDR62 CEP57L1 ERF VPS45 WRNIP1 RNMT BCOR ZNF569 WNT9A FEZF2 ARCN1 RMI1 GPR158
DNAJC28 BMAL1 CRYBB1 SMPD4 LRG1 LTB4R CXCR3 ROBO3 NOTCH1 TPR CYLD ECHDC1 C2CD3 GPA33 MFAP1 CD207 MEI4 KLHL10 IPO9 DBR1 DEPDC1 AFG2A ACER1 NECTIN3 CCDC59
BORCS6 PTGIR SORL1 LRWD1 CTDNEP1 ATOH8 RABEPK PRPF4 GIMAP6 YWHAH MACROH2A2 ZC4H2 DTD2 CA11 ACVR1B UGT2B10 INTS7 SAMD4A NECTIN2 FZD9 STARD3 SNW1 FBXW9 IRF2 AMDHD1
STAM NUP188 YLPM1 GATAD2B TSN CLDN23 PDE6H LRP12 ZNF567 SELENOK ZFYVE1 GAL3ST1 RFLNB PIK3R6 KLRG2 GLYCTK EIF3C IKZF5 EGR2 FHIP2B POFUT4 KCNB1 TMEM38A TMEM196 CER1
RAD1 NMD3 UXS1 CNOT11 MMP20 UBA1 MYO1B TMEM45A BSN RPL5 MTMR3 TRIM11 LIPF ZC3H18 BLM HSH2D TADA3 ACBD5 TMEM106B KCNV1 SYTL2 TMT1A UBTD2 WDR25 SACK1G
SIDT1 BRD7 FOXH1 SNX9 HHIPL1 XPO5 JAGN1 SF3B3 MRGPRX4 GPR119 RBM11 PITPNM2 DCAF12L2 CCDC71L REG1A LPAR2 KCNK15 TNRC18 KLHDC1 CLEC18B POLR1G DNAJB12 ASF1A DLGAP3 IL1RAPL1
GRB14 STOML3 PTPN2 RXYLT1 UNC119B RBM48 CNOT10 FMO3 SMAD3 ROMO1 SCGB3A2 EIF1AD RBBP4 CD84 RGS4 COQ9 CPOX RBSN TREM2 C9orf85 ASH1L SLC4A11 GNB5 HUWE1 SEL1L3
QRICH1 SHROOM2 IMP3 CLEC4F TMEM215 SHC2 TAF3 LGALSL RNF214 ADRB1 HIVEP3 CHAC2 PCDHB15 LRRC4C TBPL1 BRWD3 NME6 HYKK CCL21 UGT1A1 HLX MAP4K1 BOD1 LANCL1 ITSN2
FAM131B RHBDL1 ASGR2 SCO1 TCP11X2 CA4 FBXO43 KCNK6 MYSM1 VIRMA AOC3 ELP6 ST3GAL5 ABL1 TMEM106A PCDHGA12 NOB1 GNA12 SELENOS TTC21B FRS2 CLIP1 CAPG FAM78A KRT79
DOHH INPP4A RGS20 PHLDA2 ATXN3 TDP1 PTK2 KLHL30 ZC3H10 ERAS KCNMB2 DNAJC21 SLC25A26 PCK1 GDF6 SDC3 SLC1A2 ID2 TPGS1 ENSA TLCD3A MTR PDSS1 KBTBD7 PLA2G4E
ACOT9 FXYD4 EGFR PLXND1 FADD SCMH1 GPR87 GCAT DCLK1 FLOT1 DEUP1 CLBA1 DPY19L3 CLEC10A DNASE1L1 FMR1 RAC3 OIP5 PHTF1 MCL1 PDE7B EMILIN1 PSD NCEH1 RB1
VPS37D PPM1H RSPO3 APOBEC4 RRP9 TOE1 MAN2A1 CD70 OPCML SACK1A AP5Z1 RNASEH1 RPRD1A FAM220A ASPHD2 LZTS3 SLC35D3 KRIT1 RACK1 RILPL2 PGC SLC25A14 SUPT6H EPS8L2 DTWD1
DENND1C TRIM28 ATG4B SPCS1 RARG EDN2 TRDMT1 AURKA CNOT4 PLEKHA5 MICAL3 WDR26 SH3RF3 VASN UPK2 MRFAP1 VGLL3 SORBS2 MCM9 CIMIP2B PRR3 KASH5 INSM1 IGFBP4 ZNF558
CYP11A1 BCR CHRM1 RPF1 CCL20 GPR142 SLC17A5 KCNA6 FAM216A MAGI3 ZBTB18 RBM3 SPTAN1 BCL2L2 ABHD2 LSM6 TUSC2 HSPBP1 MTFR1L AKR1C3 HERC3 SLC2A3 SEC23IP ETV2 ANKRD42
NAP1L3 EGFL6 CIBAR1 WDR38 ZSCAN30 LPXN DR1 KIF21B MRPL21 SDCCAG8 HKDC1 FKBP7 STAMBP GRID1 TSEN34 PLA2G2E SDHAF3 SYNPO2L SAE1 KDM5B HTR3A OR51I1 SOAT2 DGKI DDN
NSL1 TCF7L1 SUSD4 ZNF613 MDH1 MANSC4 MITD1 PTF1A MED25 RIPPLY3 GGT7 ACRV1 INHBA HOXA7 IPO7 METTL3 ATF7IP DNAJC6 ARRDC2 SUMO1 HSCB NSD1 SRM TXLNA AKT1S1
RNASE13 NR2F1 BIRC7 TRAPPC11 CKMT2 PNLIPRP2 TMC5 GIGYF2 CWC27 FSTL4 NEIL3 RAB39B FXR1 IL18 NT5C TESK1 PDS5A CDK13 CDK8 DHX30 FAM168B SULT1B1 E2F1 POFUT3 PIGA
CUEDC1 TIPE2 CHMP7 TRIM71 ADAP1 OXNAD1 CCK SLX4 SOX30 COL13A1 BLTP3A KLF12 LEPROTL1 PER2 UBR3 SLC30A1 KIF4A ABRAXAS1 ATP6V1B2 SGSM3 HEXD ZNF597 PTRH1 GLMN TRIM54
WDR82 C1QA GPR33 TRIM9 THOC3 PAK1 NUMB NUFIP2 KRT24 UBASH3A MYOM3 OVGP1 LRIG3 E2F8 GTSF1L WNT10A CCDC42 TBP RARRES1 TTLL11 SNUPN CLVS1 MTMR12 SYT8 ZNF12
CSTF1 KDM2A GCA ZRANB1 DNAJC4 FRMD6 GLOD4 ZNF436 UBE2C UQCRQ H2BC18 CEP20 ARNT LRRC8B ZNF25 TBC1D30 VWA2 SCYL2 NANOS1 TXN2 TRPA1 KHSRP ORAI3 RAB3GAP2 RPS20
SLC25A20 LUC7L2 LIN7A LIME1 TAGLN3 ARHGAP9 GNB1 RALBP1 TSC22D1 TRIM3 CDC26 MCHR1 TMEM88 PIK3R1 OR4C45 GTPBP2 FIZ1 PUM2 CYB561A3 EID2 SCFD2 TMEM82 ASPRV1 BCL2L11 CLIC1
PSME3IP1 ZNF143 KIF2C MRPL33 EDEM2 DSG1 NAA35 COX20 EVC2 SKIDA1 JAK2 ZDHHC16 PRPH FOXS1 ESM1 CYSRT1 CSRNP3 DLL4 R3HDML ADAMDEC1 GPER1 EP300 PDE4DIP SLC26A4 FHIT
CTNND2 CSNK1G1 MPIG6B SLC16A2 EMC2 AICDA ITGAV ARHGEF5 SPRED1 IPO5 ORC6 RPH3A CAVIN2 NPY VGF SEC24C RNF38 SMIM24 C16orf46 MEGF6 KDM7A LIMS1 ZNF446 TP53I11 FOXK1
STOML2 MAN1B1 SLC50A1 SRCAP MINDY3 UAP1 CCNG2 ALKBH2 NLRP4 PIM1 SLC9A9 NARS2 SOCS4 HOXB1 EVA1A ZNF668 ACAP2 DCTPP1 EPS8L3 PRDM9 FAM20A ADCK2 GEMIN6 TFPT NT5M
POU3F2 NEGR1 RGCC CAND2 ARFGAP1 PRRC1 KLK5 CCKAR CEBPD ZNF239 EIPR1 SLC9A5 VAX1 PSMD12 FBXO34 MMGT1 PDE3A CFAP91 SHC3 NAT14 ANKRD46 HUS1B SAP30BP ZC3H3 VPS18
STXBP6 LOC100129520 HLTF B3GNT8 SQOR SERBP1 RASAL2 IFNAR1 RASAL3 RBM26 CNKSR1 GSTO2 DRC3 PDZRN3 EPC2 CNBD2 HORMAD2 CDC6 SNX15 SPDEF RASA3 DPP9 CDK2AP2 UPB1 NUDT12
WASF2 HSPBAP1 PCSK1 TAF2 FHOD3 SYT16 ANKRD34A RPA3 NUDT17 ULBP1 IQUB SLC25A51 TMED6 TMEM109 KHNYN NUDT5 PDHB SP6 CD3G ERO1A TRIAP1 SH3GLB2 NALF1 BPIFA2 MSRB1
CRACR2B SIPA1L1 PMPCA AKT2 SRSF11 LYST SLC23A1 PRR9 DLGAP1 PIK3C3 AP4E1 GRIA4 ANKRD53 SH3BGRL3 TRIT1 OXCT1 PDAP1 DVL1 LRRC73 CTNNA2 ALDH6A1 MRPS23 PCGF2 MPL ZNF287
RPF2 ZNF691 RPE SLITRK5 UQCRC2 OTUD4 FBXL19 PRKCSH CSGALNACT1 KRT36 DSN1 ST6GAL2 LMNB1 EFCAB11 PNISR CNEP1R1 KIAA0513 RHOB NOPCHAP1 RASGEF1A MBD1 IL34 TTPA SRPX DPPA2
LTK RELCH ST18 TMEM69 LIFR CAPZB DPP10 CPSF3 ATP6V1B1 H1-6 DEFB116 TMEM14A STEEP1 ELAPOR1 NTM CDKN1B DNAJC10 ART1 DERL2 CTDSPL2 C15orf40 TBXA2R PPP6R3 PTN TSPAN11
PITX1 NUDT9 ELOVL4 KCNJ6 FGR RBM34 PARD6A CLK4 SLC30A4 JMJD4 R3HDM2 STN1 SMIM7 MINPP1 HNRNPL SOX18 CARMIL1 TRIM65 SH3BP2 CCDC88A MTPN ARAF ANAPC1 TATDN3 CRISPLD1
OXSM TRA2A PGBD5 POLL THPO TNFAIP6 ABCD2 PGK2 CCDC33 TMEM151A DENR ZNF358 KAT14 TMEM60 CHRNA2 ARHGAP20 PDK1 GOLGA2 KLHL6 MYF6 APBA3 EDEM3 LIMCH1 EPHX4 DCPS
ADCY7 FBF1 RASIP1 CCT5 GID8 RPL7 TM4SF5 DDX42 KIFAP3 STIM2 PGGT1B MRAS THNSL1 SDR42E1 CGGBP1 AMOTL2 GDNF IDE LYRM2 FNDC7 FAF1 AVIL NAPA TAB2 PPRC1
RAB11FIP2 DDX50 IL9R FAM135A MAB21L4 NAF1 HOXD12 ARHGEF2 SYT17 ZFAND4 C16orf78 ADCY9 DPP7 SNRNP35 CALHM2 FHL2 LRRTM3 SCAMP2 RBIS NUDT3 PRKAG1 GSG1L OR4D5 SH3TC1 GBP4
LINGO1 CYP27B1 ZKSCAN3 MTNAP1 IBSP BOD1L1 GTF2A1L NFATC4 SEPTIN1 IRX6 CARMIL2 SNX2 FOXO1 GNL1 ATP6V0D2 ARFGEF3 LARGE1 MRGPRX1 TSPYL5 PWWP2A KIF6 ZFP91 ALPL HECW1 SAG
CTSF AMZ1 RBM8A SPG21 CBR1 ZFYVE26 KLHL2 HABP2 MRPL51 PKD2 CAV2 RPL21 SLC2A12 RORB TNFSF4 EPYC MTHFD1L USP13 RAB33A KRT7 AMD1 DNAJC5B XCL1 FBN1 KIAA0319
GRAMD1B KAT7 CPED1 FCMR GRIA3 FUCA1 HOXC8 CAMK1G CACNB1 GKN2 SIK2 CD2 FAM167B EIF4A1 ZNF280D ERICH1 COPS8 FMOD

Low expression (208):
DQX1, TMEM150C, TMEM63A, SNX20, CA13, ART5, ANKUB1, TRPM3, PLAC8, FBXL13, CEP128, GAL, BRCA1, ALKBH8, SLC17A6, APLP1, KNDC1, CCT4, RPS27A, TLN1, LIMA1, TIMM9, BPIFA1, EPS15, RSPH6A,
CCDC81, IQCH, PLCD1, CASQ1, NDUFAF2, GALNT1, ZDHHC3, NPR1, COL4A5, CGNL1, TSPAN4, SOS2, CALML5, TTC39A, CLK1, NFATC2IP, LOC730159, ABLIM2, PRKAR2A, VSTM4, CFDP1, PRRC2C, ADPRH, KIAA0930, PRKAR1A,
XPC, CNMD, LLGL2, MIPOL1, FAM20C, PLEKHM1, NUS1, SPOCK2, SMOC1, RAF1, COL6A6, HAGHL, WTIP, CRYGB, CLEC16A, TUBA3E, HDHD2, SLC16A9, CLCN3, SERINC1, NDUFV1, CCNK, CLPTM1, BPI, SBF1,
ERMAP, ATP6AP2, TMEM54, PHACTR2, SLC31A1, CDK5RAP1, C4orf36, BTBD16, SMAD7, ATP11A, CMTM5, DNAJC17, MRPL37, PLEKHH1, NDRG1, ELAVL3, LY6G5B, LYPD3, LATS1, NCS1, SRXN1, APOA1, FRMD4B, NTNG1, MBP,
HBEGF, CHERP, STK4, C19orf81, ALDOC, PPCS, UBN2, EIF4G2, BATF, TCF7L2, ABAT, GNPDA2, KRT25, ASCL2, GORASP2, COL24A1, RPL28, HK1, LGALS8, HEATR5B, ZNF667, RALGDS, EIF3A, GLB1L3, AKAP14,
SHCBP1L, ARRDC3, EHD4, BBS10, TTC1, INO80C, BZW1, FA2H, ABCD4, HS6ST2, TBCD, MAGED1, ZNRF1, TRAP1, FBXW2, KIF2A, PHRF1, MARS1, FAIM2, GC, WDR1, ADH5, MALL, ZHX3, G3BP2,
ARPC5L, CLEC1A, CLDN1, SHC1, TBKBP1, TMEM9, ATP2B3, TSPAN33, ATOH1, ATIC, NACA, PELP1, PSMB11, DMAC2, TMPO, NDE1, CDC50A, SSBP1, CSN2, HDAC11, CLK2, QKI, COL16A1, RRAGC, NUP54,
TMEM242, MAP1B, GTF3C1, TRAF3IP2, RPL17, GDF11, CISD2, NRP1, HDDC3, GDF2, CTSV, MAF1, WNT3A, KLHL32, B4GALT4, AGER, CDH2, HNRNPH1, C16orf95, CANX, RPN2, LRBA, ZNF280C, METTL2A, MTCL3,
ICAM1, ADAM28, AURKAIP1, ARL2, DCP1B, FAU, GREM1, CLVS2

Set: Primary somatosensory area, lower limb, layer 2/3
